Organism: Homo sapiens
Source: DisGeNET, curated associations
Class: Disease or Syndrome

Associated genes (4):
- KRT17 (keratin 17): score 0.78; CTD, GENOMICS_ENGLAND, UNIPROT; 21 papers
- KRT16 (keratin 16): score 0.50; CTD; 0 papers
- KRT6B (keratin 6B): score 0.31; CTD; 0 papers
- KRT6A (keratin 6A): score 0.30; CTD; 0 papers

Disease: Pachyonychia Congenita, Type 2 (disorder)
UMLS: C1721007
